plag1
Homo sapiens, Harmonizome dataset GeneRIF Biological Term Annotations

pleiomorphic adenoma gene 1. Pleomorphic adenoma gene 1 encodes a zinc finger protein with 2 putative nuclear localization signals. PLAG1, which is developmentally regulated, has been shown to be consistently rearranged in pleomorphic adenomas of the salivary glands. PLAG1 is activated by the reciprocal chromosomal translocations involving 8q12 in a subset of salivary gland pleomorphic adenomas. Three transcript variants encoding two different isoforms have been found for this gene. [provided by RefSeq, Jul 2008] (NCBI Entrez Gene Database, 5324)

Set type: biological term
Association: gene-biological term associations from literature-supported statements describing functions of genes
Measurement: association by literature curation

Genes (19):
ABCC6, CBFB, COL3A1, CRTC1, CYLD, FGFR1, HAS2, HMGA2, IGF2, KPNA2, MAML2, MIR107, MIR141, MIR424, MYH11, PLAG1, PLAGL2, RAB2A, TCEA1
